Relations of Homo sapiens TNFAIP8L1 in curated interaction databases, through Pathway Commons

TNFAIP8L1 interacts with ALB (BioGRID) [PMID 35152003]; ANKRD36B (IntAct/BioGRID) [PMID 32296183]; ANXA2 (BioGRID) [PMID 35152003]; APP (BioGRID) [PMID 21832049]; ATP5F1B (BioGRID) [PMID 35152003]; CAND1 (BioGRID) [PMID 35152003]; CANX (BioGRID) [PMID 35152003]; CAVIN1 (IntAct/BioGRID) [PMID 32296183]; CFL1 (BioGRID) [PMID 35152003]; DSP (BioGRID) [PMID 35152003]; DVL3 (IntAct/BioGRID) [PMID 16189514, 32296183]; EEF1G (BioGRID) [PMID 35152003]; EIF4A1 (BioGRID) [PMID 35152003]; EPB41L3 (BioGRID) [PMID 35152003]; EPRS1 (BioGRID) [PMID 35152003]; EVI5 (IntAct/BioGRID) [PMID 32296183]; FBXW5 (BioGRID) [PMID 24372178, 24444419]; GRK5 (BioGRID) [PMID 22952844]; HNRNPH1 (BioGRID) [PMID 35152003]; HNRNPM (BioGRID) [PMID 35152003]; HNRNPU (BioGRID) [PMID 35152003]; KLK6 (IntAct) [PMID 32814053]; LYAR (BioGRID) [PMID 35152003]; MAP2K4 (BioGRID) [PMID 33713358]; MAP2K7 (BioGRID) [PMID 33713358].
TNFAIP8L1 interacts with MAP3K5 (BioGRID) [PMID 33713358]; MED4 (IntAct/BioGRID) [PMID 32296183]; PHB2 (BioGRID) [PMID 35152003]; PIP4K2B (BioGRID) [PMID 35152003]; PIP4K2C (BioGRID) [PMID 35152003]; PKM (BioGRID) [PMID 35152003]; PLEKHF2 (IntAct/BioGRID) [PMID 32296183]; PRKDC (BioGRID) [PMID 35152003]; PRKN (BioGRID) [PMID 35256949]; PSME3 (IntAct/BioGRID) [PMID 25416956, 32296183]; RPL12 (BioGRID) [PMID 35152003]; RPL18 (BioGRID) [PMID 35152003]; RPL4 (BioGRID) [PMID 35152003]; RPL9 (IntAct/BioGRID) [PMID 32296183]; RPL9P7 (IntAct/BioGRID) [PMID 32296183]; RPL9P8 (IntAct/BioGRID) [PMID 32296183]; RPS18 (BioGRID) [PMID 35152003]; RPS3 (BioGRID) [PMID 35152003]; RPS3A (BioGRID) [PMID 35152003]; RPS5 (BioGRID) [PMID 35152003]; SBF1 (BioGRID) [PMID 35152003]; SNRPA (IntAct/BioGRID) [PMID 32296183]; STAC3 (IntAct/BioGRID) [PMID 32296183]; TRAP1 (BioGRID) [PMID 35152003]; ZRANB1 (BioGRID) [PMID 35944360].
TNFAIP8L1 interacts with ZRSR2 (IntAct/BioGRID) [PMID 32296183].